Organism: Arabidopsis thaliana
Source: Gene Ontology annotations
Aspect: biological process
Evidence codes: IDA direct assay; IEA electronic annotation; IGI genetic interaction; IMP mutant phenotype

Genes annotated directly (5):
- NOXY38 (tetratricopeptide repeat (TPR)-containing protein): involved in, IEA
- MYA2 (myosin 2): acts upstream of or within, IMP PMID:18178669
- XIK (myosin family protein with Dil): acts upstream of or within, IMP PMID:18178669
- DELTA-OAT (ornithine-delta-aminotransferase): involved in, IDA PMID:18419821
- MYA1 (myosin 1): acts upstream of or within, IGI with XIK PMID:19060218

Shown not to apply (1):
- MYA2 : involved in, IGI with XIK PMID:19060218

Further genes annotated to more specific terms (2):
- NOXY2 (uncharacterized protein)
- OSB1 (Primosome PriB/single-strand DNA-binding protein)

GO term: mitochondrion localization
Any process in which a mitochondrion or mitochondria are transported to, and/or maintained in, a specific location within the cell.
Identifier: GO:0051646
Synonyms: establishment and maintenance of mitochondria localization; establishment and maintenance of mitochondrion localization; localization of mitochondria; localization of mitochondrion; mitochondria localization; mitochondrial localization
Parent terms: is a organelle localization
Child terms with annotated genes: mitochondrion distribution (3)
